myofibrillar myopathy 1
Xenopus laevis, Alliance of Genome Resources disease annotations

A myofibrillar myopathy that has material basis in heterozygous, homozygous, or compound heterozygous mutation in the desmin gene on chromosome 2q35.

Identifier: DOID:0080092
Synonyms: arrhythmogenic right ventricular cardiomyopathy 7; arrhythmogenic right ventricular dysplasia, familial, 7; ARVC7; ARVD7; autosomal recessive limb-girdle muscular dystrophy due to desmin deficiency; autosomal recessive limb-girdle muscular dystrophy type 2R
Parent terms: is a arrhythmogenic right ventricular cardiomyopathy; is a autosomal dominant disease; is a myofibrillar myopathy; is a autosomal recessive limb-girdle muscular dystrophy
Evidence codes: IEA electronic annotation

Associated genes (4):
- des.2.L (desmin, gene 2 L homeolog): marker via orthology, IEA based on DES (Hsa)
- des.2.S (desmin, gene 2 S homeolog): marker via orthology, IEA based on DES (Hsa)
- des.L (desmin, gene 1 L homeolog): marker via orthology, IEA based on DES (Hsa)
- des.S (desmin, gene 1 S homeolog): marker via orthology, IEA based on DES (Hsa)
